# warfarin sensitivity

Organism: Rattus norvegicus
Source: Rat Genome Database disease ontology annotations
Evidence codes: IAGP association of genotype and phenotype; ISO sequence orthology

An inherited metabolic disorder that is characterized by a low tolerance for the drug warfarin.

Genes annotated directly (4):
- Apob (apolipoprotein B): ISO from ClinVar PMID:23593297
- Apoe (apolipoprotein E): ISO from ClinVar PMID:10213549
- Nqo1 (NAD(P)H quinone dehydrogenase 1): ISO from CTD PMID:27581200
- Vkorc1 (vitamin K epoxide reductase complex, subunit 1): IAGP PMID:14765194

Further genes annotated to more specific terms (1):
- F9 (coagulation factor IX)

Identifier: DOID:0080666
Synonyms: coumarin sensitivity
Parent terms: is a autosomal dominant disease; is a inherited metabolic disorder
Child terms with annotated genes: X-linked warfarin sensitivity (1)
